Organism: Homo sapiens
Source: Gene Ontology annotations
Aspect: biological process
Evidence codes: IDA direct assay; IEA electronic annotation; ISS sequence or structural similarity

Genes annotated directly (3):
- MICA (MHC class I polypeptide-related sequence A): involved in, IDA PMID:10359807
- PRF1 (perforin 1): involved in, ISS; IEA
- ADAM15 (ADAM metallopeptidase domain 15): involved in, IDA PMID:22505472

Further genes annotated to more specific terms (4):
- HLA-A (major histocompatibility complex, class I, A)
- NKG7 (natural killer cell granule protein 7)
- TRA (T cell receptor alpha locus)
- TRB (T cell receptor beta locus)

GO term: immune response to tumor cell
An immune system process that functions in the response of an organism to a tumor cell.
Identifier: GO:0002418
Parent terms: is a response to tumor cell; is a immune response
Child terms with annotated genes: natural killer cell mediated immune response to tumor cell (1); T cell mediated immune response to tumor cell (3)
